Organism: Homo sapiens
Source: miEAA, GO Annotations indirect mature

microRNAs (14):
- hsa-miR-147a
- hsa-miR-3187-3p
- hsa-miR-335-5p
- hsa-miR-3650
- hsa-miR-3911
- hsa-miR-4257
- hsa-miR-4529-5p
- hsa-miR-574-5p
- hsa-miR-616-3p
- hsa-miR-644a
- hsa-miR-663b
- hsa-miR-6847-5p
- hsa-miR-6867-5p
- hsa-miR-7108-5p

microRNA set: carnosine biosynthetic process (GO:0035499)
